microRNA set: NUDCD3
Species: Homo sapiens
Database: miEAA, miRTarBase mature

microRNAs (31):
hsa-miR-1225-3p, hsa-miR-1251-3p, hsa-miR-149-5p, hsa-miR-208a-5p, hsa-miR-208b-5p, hsa-miR-28-5p, hsa-miR-3120-5p, hsa-miR-3139, hsa-miR-324-3p, hsa-miR-3613-3p, hsa-miR-3662, hsa-miR-3664-5p, hsa-miR-371a-5p, hsa-miR-3943, hsa-miR-4487, hsa-miR-548ae-3p, hsa-miR-548ah-3p, hsa-miR-548aj-3p, hsa-miR-548am-3p, hsa-miR-548aq-3p, hsa-miR-548j-3p, hsa-miR-548x-3p, hsa-miR-5582-3p, hsa-miR-5695, hsa-miR-6128,
hsa-miR-6505-5p, hsa-miR-6516-5p, hsa-miR-6888-3p, hsa-miR-7-5p, hsa-miR-708-5p, hsa-miR-92a-3p
